Organism: Caenorhabditis elegans
Source: WormEnrichr library GO Biological Process GeneRIF Predicted zscore
Set type: genes predicted for the term from their co-expression with genes already linked to it

Genes (200):
F25G6.9, hira-1, coh-4, exo-1, T26A5.2, C16A11.3, eri-1, puf-8, ythc-2, egg-3, npp-9, scc-1, rad-50, bath-34, F54D10.4, pold-1, athp-2, Y37H2A.18, duo-1, ima-2, rod-1, such-1, smc-6, rev-3, ZK973.1,
hpr-17, heri-1, mre-11, coh-3, hcp-2, drh-3, tpp-2, D1044.6, lex-1, parg-1, orc-1, mel-28, F56C9.6, F55A11.4, ints-7, rpn-2, mip-1, ints-2, ztf-1, C28A5.1, tbcd-1, syp-5, hpo-40, msh-5, spd-5,
htp-3, hcp-1, rrf-3, pgap-1, immt-2, him-3, C30G12.6, duo-3, rad-54.L, rsa-2, mut-7, R07B7.2, hcp-4, ints-4, morc-1, sin-3, isw-1, F26F2.7, W05F2.6, fan-1, rtel-1, C16A11.5, smgl-2, wrn-1, bath-7,
Y57A10A.1, bath-11, usp-48, C16A11.4, pole-1, zif-1, ztf-20, athp-1, npp-14, gla-3, clk-2, nos-1, citk-2, Y57A10A.31, F52C6.3, ect-2, zim-3, herd-1, apc-1, smc-5, gon-4, klc-1, dna-2, H04D03.2, R06C7.2,
rmh-1, C09D4.4, xpf-1, F55A12.5, plk-2, hrpk-2, mip-2, polq-1, klp-19, C50B6.3, msh-2, prg-1, ubxn-6, cec-10, H05L14.2, ZC317.7, M116.5, fbxa-197, pid-5, bath-19, ddx-19, glp-1, nefr-1, sep-1, nrde-1,
nemp-1, nfx-1, cpb-3, atl-1, lotr-1, czw-1, Y53C10A.1, drp-1, ani-2, ego-1, npp-21, npp-10, R10H10.7, har-2, ntl-2.2, npp-6, sun-1, zwl-1, npp-15, K11H3.4, Y32B12B.4, sdha-2, K12D12.5, memi-1, nmy-2,
F54E12.2, aspm-1, gei-14, pgl-2, msh-6, rcor-1, K11H3.8, parp-1, T07C4.3, Y57A10A.4, him-1, xnd-1, hrde-1, plk-1, C18H2.2, smc-4, aap-1, K05C4.4, C08F8.3, T23H2.3, glh-3, lrg-1, deps-1, C50F2.2, F45F2.10,
snpc-4, B0001.2, wee-1.3, C27F2.7, rga-3, btf-1, him-6, met-2, pid-4, R11D1.1, wago-1, cas-2, bath-12, gld-3, bltp-2, tim-1, C16C8.12, R119.1, F26G1.1, rpap-2, spd-2, nop-1, zyg-9, ima-1, ufd-3

Gene set: double-strand break repair via nonhomologous end joining (GO:0006303)
